Organism: Homo sapiens
Source: miEAA, miRTarBase mature

microRNAs (1):
- hsa-miR-124-3p

microRNA set: IL18R1
